GO term: basophil activation involved in immune response
Species: Xenopus tropicalis
Database: Gene Ontology annotations
Description: A change in morphology and behavior of a basophil resulting from exposure to a cytokine, chemokine, soluble factor, or to (at least in mammals) an antigen which the basophil has specifically bound via IgE bound to Fc-epsilonRI receptors, leading to the initiation or perpetuation of an immune response.
Identifier: GO:0002276
Parent terms: is a leukocyte activation involved in immune response; is a basophil activation; part of myeloid cell activation involved in immune response
Aspect: biological process
Evidence codes: IBA biological aspect of ancestor

Genes annotated directly (1):
- kars1 (lysyl-tRNA synthetase 1): involved in, IBA
